Organism: Homo sapiens
Source: Harmonizome dataset GWASdb SNP-Disease Associations (part 2 of 2)
Set type: disease
Association: gene-disease associations by manual GWAS curation
Measurement: genetic association by data aggregation from genome-wide association and other genetic association studies

Genes, continued:
KRT35, ALDH3A1, ARFGEF3, HADHA, MAPKAP1, CEMIP2, RPN2, LIMCH1, CACNA2D3, ASPH, SMARCAD1, TRIO, NIPA1, SEMA3A, TRAPPC9, KRT2, OVCH1, LMX1A, MYOM3, SLC16A7, ARHGAP6, UNC5B, SNED1, RFC2, NPAS2,
KCNIP4, PCCA, ENTPD5, PPP2R2B, DPP8, RAB27B, USP10, LRP6, CYRIA, CCSER1, SCHIP1, STN1, ANKRD46, FRAS1, GABRB1, TMEM132B, HECW1, ZBTB35, TMEM51, LOC100287651, RGS13, IGSF21, VWF, ZFAND2A, TRIM34,
PARVB, SFMBT2, KATNAL2, CXCL13, SNTA1, CLTA, GGT7, ZNF385D, PATJ, RAB40C, ALPK1, SPTLC3, TTC3, LTBP1, NAPB, SIK2, MAL2, SLC35F4, TRIM44, MAP3K7CL, CDKL1, IFT46, SH2D4B, ANKRD6, GRM1,
GREB1, TSPAN9, CSGALNACT1, ARHGAP18, HPGDS, IL18RAP, GLE1, SNAP47, NCOA6, GALNT13, ANKRD16, CDK5RAP1, NUCB2, ZNF551, AVEN, KCTD20, PLSCR2, PXT1, DDX10, PLEK, ZNF597, TRIM5, TCF4, GBE1, KRT81,
FN3K, SPOCK3, CCR5, SERPINA4, CDH8, BTBD10, LOC400958, CRMP1, PROX2, DLEU7, ODF2, KBTBD12, DECR1, ETS2, LYPD6, MDGA2, RAB5A, METTL14, TDO2, NIPSNAP3A, FRY, SAMSN1, CSRNP3, PAX5, RAX,
PGCKA1, MYOM1, BICD2, LOC285889, UCHL1, LRP8, CYP2C9, SKAP1, PSMA5, PCDHB4, MYH16, EMILIN2, WFDC3, FXYD3, ATP1A1, CLVS1, PDLIM1, SELL, CPQ, IKZF2, NECTIN1, KLF7, NEB, AKAP13, CSN1S1,
CT45A6, MYO19, ZNF516, TMEM131L, FLJ45872, UBAP2, MPC2, DELEC1, ATE1, ERI3, ENO3, PLCL1, TMEM201, CHD7, BLOC1S5-TXNDC5, C4orf17, ARHGAP24, PRICKLE1, ZNF804A, PIGU, SLC17A9, ATP6V1H, LINGO2, ANK3, SLC39A10,
TCP11, ASPN, AMPH, PPP6R3, PNPLA7, ZNF610, NPTXR, CDK14, GRHL2, BEND5, STIM1, TNNI3K, ECM2, MYBPH, FOXJ3, IRAK3, LRFN2, CTBP2, GYPC, PJA2, ATP13A4, GRAMD2B, EPB41, CAPN2, POLK,
KIF14, ADAMTS6, TRRAP, RAPGEF4, SVEP1, C2CD2, PDCD6IP, CASZ1, KLHL20, RWDD2B, ARHGAP31, DACH1, ADAMTS5, HSDL1, F5, UBE2R2, MUC16, RORC, ARSJ, SERGEF, FASTKD3, ZDHHC2, TYSND1, ESS2, ARHGAP17,
MMP16, MINPP1, CFAP47, MLLT11, TLL1, VIPR2, KCNIP1, EYA3, GNAT3, GRIA1, MCUB, SIDT1, SYT6, NEDD9, KCTD8, LXN, CREB1, SYNDIG1, CYSTM1, TRPS1, TLE3, ELOC, MUC4, DNAJC3, MYO18B,
CLEC6A, GAS7, RAI14, RAB30, MEGF11, CDH22, NTF3, DHX33, NECAB1, GRID2, SLC9A2, CHST9, IL13RA1, PIP4K2A, GNG12, RNFT2, SOHLH2, TP63, TG, AHSA2P, TMTC2, NDUFA11, DCP1B, PEX13, MPP4,
ZNF697, TRIM10, GUCA1C, PTPRB, EPB41L1, PHLPP1, UBE3B, KLHL25, EYA1, ATG5, MAP2K5, WDR36, DLST, ADARB1, MATN2, KIF4A, NHEG1, F13A1, KDM5B, LAMA3, SULT1E1, AXIN1, ZC3H7A, DACT2, TFAP2D,
SGCD, LAMC1, MBD1, TTC27, PUM1, CPNE8, VPS13B, APBA2, SHPK, MUSK, CRBN, ZFHX3, HTR1E, DPT, RAB3IP, BRCA2, ZPBP, ACTN2, WDR70, MAK, ADAM23, SNX13, MYOM2, TULP1, PLPP4,
PLEKHH1, ENOPH1, ZNF430, HHAT, SLAMF6, KRT33B, C8A, TESK2, ADGRE5, WDR88, STK40, CRYL1, MVK, ALDH18A1, RCVRN, AP4E1, CCDC138, TRIP12, CEP120, FAM135B, INTS3, MYLK, TPM1, AKAP12, ST13,
DRC8, ABCC5, OLFML1, LGI2, FMN2, UNC13B, PXDNL, GRIA4, GABBR2, PRKCB, PLEKHA7, JPH1, LOC100131564, JMJD1C, FER1L6, STXBP1, SHROOM3, ZCCHC24, GNG4, CPLX2, WDR7, CTTNBP2NL, ITGBL1, SMARCB1, FMN1,
RYBP, ADSS2, DTNA, SLC66A1LP, KIAA0319L, DNAH6, EPHX1, PIK3CG, TLR7, SIDT2, ELP1, ZNF827, MKKS, CARD18, MMS22L, IPO11, P2RX4, ACKR3, CNST, SCMH1, MGC27382, CENPP, ZRANB2-DT, GALNT7, ECPAS,
MAPK4, MYOCD, WASF1, KRTAP16-1, CDC40, IRF4, GPR87, TSPAN2, TUBGCP3, KIDINS220, CCN4, MBNL1, CNOT1, ZNF462, POLE3, CAND2, CAST, IDH3B, KBTBD2, VPS41, GLB1, ORC1, SLC1A7, CMTM7, SHANK2,
FCHO2, DR1, COL4A6, RASGEF1C, ATXN1, ENPP1, LRP2, CSNK2A2, SGPP2, SEH1L, LOC400685, RABGAP1L, BBOF1, WDR1, PRODH, AOAH, ADAMTS12, FGD4, HTT, FAM107B, TADA2B, IFI16, RAB31, BCL2A1, MPHOSPH10,
ZNF83, ZNF578, IL4, SAMD4A, GLT1D1, RAP1GAP, UMODL1, SELP, PPP3CA, BMPER, RFWD3, TMEM117, ZMYND11, KMT5B, NDUFS2, CEP128, SMAD3, PHLDB1, PLCD3, PHACTR3, PCSK6, TEAD1, ZFYVE16, ALDH6A1, PNMA5,
PRKAG2, DCTN4, AGPAT5, RBP2, FANCL, HMGCLL1, KCND3, ADGRL2, OSBP2, CEP72, GABRB2, RCAN1, SCG3, XPNPEP1, KCNQ5, FARS2, LRRK1, SLX4IP, SYCE3, TMED5, DYNC2I1, MAF, SPMAP2, DNAH12, GAD2,
QPCTL, ABCC13, MYT1L, HS3ST3B1, MARCHF3, RRBP1, CFI, DOCK11, COL15A1, CACNA1A, RAB36, MRTFB, SEMA3E, LOC152225, BMP1, LMNTD1, MIR9-1HG, FMNL2, NAP1L4, MACC1, LY9, MSRA, RASGRF1, SPSB1, CERT1,
ABRAXAS2, GTF3A, FBLIM1, ARHGAP44, ROS1, GFM1, MTUS2, FARP2, PPP2R5E, MAPT, SLC27A6, LOC100506272, TRIM9, TNNT2, TNIK, EXOSC3, PARD6B, SCRN1, TM7SF3, MPZL1, SMIM3, PLD5, C5orf63, ITGB6, MUC22,
NRCAM, TGFA, MIR4500HG, CEP89, EOGT, POLB, SNTG1, MICAL2, CCDC102B, CCDC18, LDB2, RAB40A, ZFAT, SLC35F3, SPATA17, RAPGEF5, ITIH5, SH3RF1, RYR1, RIMKLB, MAP3K2, ZNF155, CACNB4, CCND3, CCDC171,
SALL4, SIPA1L3, RBM19, TGIF1, OAT, WDR17, SLC25A4, TNFRSF11B, TMEM176A, ACOX3, LAMA5, ITM2B, WRN, MRE11, HGD, ATP8B4, MPP7, ATG7, GLDC, LHFPL2, UNC13A, MYBPC3, GOLGA7, DYNLRB1, CCDC27,
IMMP2L, PLXNC1, SHISA6, ANXA13, TEK, CADM2, CFAP20DC, DNAH17, ADGRE4P, IMPG1, AAA1, CCNE1, AOX2P, BTNL8, SPATC1L, ZNF678, ITGAL, AICDA, SLC67A2, CEP152, MAP3K8, MLLT3, AKNA, UBTD1, COL9A3,
VIT, LTN1, PCSK7, SUN1, DLC1, TFB2M, SAV1, TPST2, PDE6A, ADAMTS7, DNMT3B, LRBA, DST, PARP1, ZNF710, FGF14, NCK2, PQBP1, LY86, RPRD2, MARCHF10, COL21A1, PGAP1, LOC100505776, ST3GAL3,
WNT6, STK10, MAPK10, QRFPR, LOC390877, ITCH, COPZ2, FKBP6, ADAMTS17, CCT2, PTGR1, ZNF423, DNAH14, FUS, CFAP77, KLF12, ACO1, UBE2Z, PTN, ADD3, FAM163A, SLC38A12, CECR3, MYO10, PAPPA2,
YPEL1, PLA2G3, ATP6V0A1, LRPPRC, RAD23B, ST18, F9, DNM2, SOS1, INTS7, POMGNT2, POC1B, PI4K2A, DIP2C, FAM167A-AS1, DOP1B, SLC9A4, GLI3, FHAD1, TANC1, PHF11, CPLX4, ABCC9, TMPRSS11A, ATP2B1,
GINS1, PROSER2, COL6A1, MFSD1, KIF1C, GHRL, PAN3, PCYT1A, NR1D2, CYP4F22, BNIPL, GYG1, ZSCAN4, NPHS1, OR13C5, NIPSNAP3B, MPPED1, CHST8, CALB2, GABRR2, SPTBN1, SEMA5B, PARVA, SEC24D, ZBTB37,
ICE2, LOC729911, ERC2, RERG, ZNF292, PHLDB2, ITGAM, ZCCHC7, CDK5, SLC18A2, LAMB3, CREB3L2, ZNF485, PTGER3, PPP1R12A, ZPBP2, ZBTB40, GSTA4, PRKD1, PLSCR1, ATXN10, GABRA2, CD96, PLEKHA3, GAREM1,
DOCK9, LOC285768, TAGLN3, BAG1, APPBP2, CDH18, RPS6KB2, TSKU, HS6ST3, TGOLN2, LOC100128988, CYP1B1-AS1, MREG, RBBP5, UBR5, BRINP2, MAD2L1, YLPM1, BPIFB4, RRP1B, LOC644554, SORCS3, ZMIZ1, MARCHF4, GPR39,
CAMKMT, MGAT5B, MUTYH, ELOVL7, CHAT, CPA6, CRTC3, SUZ12P1, LOC440600, PRDM6, PART1, AGMO, SDR9C7, FASLG, LRCH1, SEC23A, UCP2, NDUFS4, DAGLB, RBM20, A1CF, MYO1H, CSMD2, ATP13A5, ACTL9,
PLCE1, MYO1D, FSIP1, EPHA8, HELZ, KCNK9, SMC5, KIF6, OBP2A, HPN, GALNT17, CLCA1, PRKAR2B, RPS27L, DISP1, SPEF2, P2RY14, MASP1, NLRP14, HK2, ZNF431, BAZ2B, IFNGR2, TCOF1, H2BC12,
FBXO21, MKLN1, ABHD11, MAP2K3, PKHD1, OR5M11, DIRC1, EZR, KCTD10, PDGFD, CRIM1, ANKRD27, TRHDE, FNDC1, CCDC110, MNAT1, TF, GTPBP1, DDIAS, LOC100507662, SLC8A3, SNX11, LNX1, PTPRE, UTS2B,
RFX2, TJP1, SCN11A, LIPJ, WDFY3, TMEM87A, EMC2, CTTNBP2, CALCR, FANCF, MTF2, ZNF831, STYXL2, CHM, DIO2, AGTPBP1, SYT16, ABITRAM, SLC24A2, HFM1, CTNNAL1, CD80, FREM2, EPB41L4A, SSH1,
HMCN1, MRPS6, SOX6, THBS4, PRIMPOL, NDUFAF5, C1QTNF7, ANO3, C12orf56, PCM1, LOC100505718, CWC27, ANKMY1, LAPTM4B, IRAG2, WFDC13, CRAMP1, MS4A7, XPO5, DGKE, C12orf42, DPYSL2, RERE, ESR2, HSD17B2,
BICDL1, LOC100288974, ANPEP, FLACC1, LOC339862, DCPS, PTGIS, SPATS2L, SLA, ATP12A, PLCB1, CHCHD3, SHTN1, PEBP4, ECT2L, DENND2D, ABI2, ADGRA1, TNR, CBR4, ACADM, NALCN, CTDSPL2, DEPDC1B, SRSF3,
EEF1E1, BRWD1, UBE2L6, TBC1D8, INCENP, RETREG3, TELO2, WNT7A, ATP1A1-AS1, TIMMDC1, ARHGEF38, EBF2, GPR15LG, FAM114A1, EPHA1, CRACD, SULF2, ARAP2, MAPKBP1, AGR2, NOS1AP, CSK, ENDOU, PODN, CIBAR1-DT,
AIMP2, DRC1, MGA, PLEKHS1, NOL10, MTMR2, USP13, NCOA2, ASH1L, SIL1, RASGRF2, MCPH1, SEC31B, LINC03147, NDUFC2-KCTD14, WT1, JPH2, NPFFR2, CUX1, ZFAND4, P3H2, PDZD8, CAMK4, MAP3K14, NREP,
LAMC3, EXOC6, FBXO7, PACRG, SGMS1, SUMF1, ETV1, COG6, DYNC2LI1, CLNK, JAM2, DNAI7, PIK3R1, CNDP2, IFNAR2, HEATR3, FREM3, TPD52L1, MXD4, TRAM2, CD36, SENP6, ELMOD1, ZNF618, AKAP10,
LINC00290, CENPF, CDH4, PTPRR, LOC100506207, SHB, ANKRD26, VASH1, NEIL3, SORCS1, SPATA33, ESYT2, UBP1, LOC388210, UBE2E3, SCIMP, TLE1, ITGB5, GPR19, FLVCR2, LIPG, SMOC2, CNMD, CLEC9A, TRPM7,
SPTLC2, ALOXE3, ALDOB, PCDH15, RPL41, SERINC3, PARP15, PNMA3, THAP5, GREM1, XDH, EPS8, UPF1, COP1, ZNF787, CHD2, DCAF12, LOC285593, RUFY1, KCNMB1, LINC00309, RGS21, USP43, SPATA13, MMD2,
TPRG1, ACTR3C, BANF2, SREBF2, KCNJ5-AS1, ALG6, KCNB2, LSM2, AASDHPPT, HAPLN3, IGSF9, CHPT1, PGD, IHO1, ANKRD33B, PDGFRL, MYL6, CMYA5, LOC285692, TPH2, ITSN2, MYRIP, EXOC1, TFEC, MIPEPP3,
IFT54, SLC10A7, CDH7, STAT3, LOC100506688, AGK, FANCC, ADARB2, DKK2, C1orf94, NEK7, PLA2G4A, NBEA, KDM1B, SLC25A48, COMMD1, SLC2A9, DCBLD1, EBF1, HDAC4, UBE4A, IARS1, PROM1, UNC79, COL5A1,
ARHGEF26-AS1, ART5, PMEPA1, COA1, VTI1A, PRXL2A, ZNF398, RRM2, CBFA2T2, CNDP1, SGK3, TTC17, PINX1, DDR2, KCNT2, GLI2, RIMKLA, SBF2, CNTNAP5, DGUOK, OTOF, MAGEA12, TET2, CDCA2, ZNF148,
GRM8, LONRF2, IMMT, GALNT16, ZNF180, PELI2, TAL1, SNRK, CHTOP, ALPL, NSUN2, NEK6, TANGO6, SHROOM4, DCTN6, MAP1LC3B2, POLA1, ST8SIA3, IRF8, ANKRD55, ITSN1, RGS10, SF3A1, HS3ST4, ARHGEF10,
ANKRD11, SLC36A1, DMXL1, SERPINA9, LOC100506974, ATP11A, C14orf132, ZSWIM9, SPPL2A, CEP164, CLDN11, IL17RA, TASP1, KRT15, ERCC6L2, PPFIBP1, LMBR1, RBPMS, WIPF3, DMRT1, SLC23A2, GMDS, UBE2G2, DENND5B, AGPS,
LOC644717, BICC1, LINC01550, C21orf91-OT1, TMEM45B, SERPINC1, WNT11, MTHFS, PRSS35, WHRN, IFI35, CDIN1, HABP2, LINC03124, SP3, RGS20, FGF9, TBC1D10A, CHRM5, TNRC18, SP2, ANGPT2, ITGA1, IFT80, BFSP2,
PRPF31, MACROH2A2, ARHGAP25, ATG4D, CADM1, SLC25A46, ST3GAL5, ILF3, RPAIN, PLEKHM3, SLC7A1, IQSEC3, ANKFN1, NCAM2, IGDCC4, LIN54, TTLL3, MS4A14, CCND2, FAM185A, EPB41L4B, EML1, LOC100505918, CYFIP1, COL25A1,
NFASC, CTNNBL1, PI4KA, HDX, PROX1-AS1, YIPF1, CHRM3, GPR156, AFG1L, FBN2, FBLN5, SMAP1, CCDC181, TCTN1, ASTE1, TOX, IGF1R, ERICH6B, RAB1A, TNFRSF10B, USP36, RNF181, SERPINA12, RUNDC1, UBAC2,
MED12L, FAM13A, CFAP299, FNDC3B, NIN, OCA2, PEF1, PLA2G5, ETV3, RBM14-RBM4, PLCL2, ADAMTS18, PAMR1, GRM7, ETV6, LOC284294, GABRR1, CCDC162P, BATF, RPTOR, NHLRC2, S100B, GOT1, DZANK1, KIFAP3,
EGFEM1P, KIF25, APBB1IP, CACNA2D1, TAMM41, RELN, HLF, NRP2, GPAM, IL1RAPL2, CLEC2B, KHDRBS2, STRIP2, SLC13A3, FAM219A, LOC100506639, MAP2, ABCG1, PPP3CC, SETD2, IFI6, FAM91A1, RAP1GAP2, ZNF214, ADCY4,
DTNBP1, CARINH, OSBPL10, MYPN, TTC29, IL36R, C10orf71, PAQR5, CACNA1E, SLC40A1, ARHGEF10L, NFAM1, KIRREL1, SLFN13, LOC339593, PHF20L1, FAT2, ASTN1, ARFGEF1, PAPSS1, WWC2, FAM227B, SETX, NOM1, SVBP,
FAT4, PTCHD4, LUM, TFB1M, SBNO1, PDE6H, WDR75, GRIN2A, EDEM1, ENPP6, GXYLT1, LINC00540, MTCL2, LRRC8D, ZNF268, ETV3L, RBM25, GTF2A1L, AMOTL2, PACS2, ELAVL2, MLX, MXI1, ARID5B, ARHGDIB,
LRFN5, UBASH3B, MYBPC1, ENAH, ADAMTS19, PPM1L, SEPTIN11, SHMT1, TSPEAR, SNAP91, MRPL40, DCUN1D1, DLGAP1, ELOVL6, AVL9, CRPPA, CAPN13, EPB41L3, TRAPPC11, FAM238C, PYGL, CALN1, CLLU1, ZSCAN23, HSD52,
GC, KRI1, FBXO38, NLRP13, ANO10, NBAS, NLN, SPMIP2, SSH2, IL17A, ARHGEF12, ERC1, KCNB1, RGS8, TMEM87B, PDZRN4, FAAH, KLF13, CASP5, IL17REL, SCNN1G, PRUNE2, TWSG1, APPL2, COL24A1,
SLC4A4, CCDC122, NKAPP1, SNTG2, SNX25, RFC4, DNAJC1, U2AF1, EVA1A, AKR1B10, SYT2, NUP205, ST7, DRC5, CLCA4, QRICH2, SCAMP1, XKR4, LPAR1, LRRN2, ZNF12, SH3TC2, RIN2, GUCY2EP, MAPRE1,
FTCDNL1, CYP27C1, DPPA4, LIAS, PREP, CA12, STAU2, SLC35D4, RFX7, SLC44A5, SEMA6A, GAL3ST3, SNF8, PID1, AK8, TCF7L1, LOC100506393, LOC349160, CABIN1, PAX6-AS1, MARCO, TBX4, MCOLN2, AKAP7, CSN3,
STAB2, UNQ6494, UMPS, EIF2AK2, LOC283194, PPA2, TMEM220, C8orf44, TEP1, CFAP65, AKR1C6P, FRYL, GFRAL, ACTL6A, NAP1L1, TPH1, VEPH1, MPPED2, DDO, CHDH, WNK2, TOM1, USP6NL, CIT, NYAP2,
DEFB1, MRPL14, SMARCA4, CNTN1, ECM1, PKNOX1, RPGRIP1L, UQCC2, NMNAT3, GIMAP4, PPP1R1C, ZNF708, OSMR, CPSF3, TRA2A, PALD1, NOD2, LOC400794, GLCCI1, CS, BTBD9, MAST2, LMO2, SLC3A1, TOR2A,
NCOA7, FAM168B, VSTM2B, DCUN1D2, C12orf75, CES5A, HIKESHI, FUT9, OTOP1, PACRGL, DEFA4, MTOR, SLC30A6, FRMD6, TLN2, TPK1, CAMSAP2, EMC8, PPP1R14C, FLRT2, CHEK1, TACC2, ADORA2A-AS1, TSPAN13, SRSF12,
GPR137B, HCRTR1, LOC389033, UBLCP1, MEIS2, PAWR, TACC1, DIAPH2, PKD1L1, MAML1, ZBED10P, ELAPOR2, PRAG1, TFAM, RIT2, EIF5B, ZNF300, LOC100132891, STX1B, KATNIP, GTF2E1, COL22A1, CC2D2B, GNAL, GFOD1,
PKNOX2, USP49, MKNK1, C4orf33, SLC22A10, CLIC5, DMXL2, SYTL5, MOB3B, SLC52A3, DERL1, PCMTD1, CAP1, MIR9-2HG, CNNM4, CNGB1, TFDP2, CAB39L, MEOX2, VPS53, IL17RD, FRMD3, LPCAT1, SCN9A, STAU1,
OPA1, AOX1, CLEC1A, ATAT1, LOC440704, FIRRM, ESR1, ATP1B4, ESYT1, RFX8, FAM167A, E2F7, SMG1, KPNA1, RAB12, KRT32, OTUB2, VAC14, LOC100507195, PCGEM1, IL2RB, UNC80, BTBD3, FAM194C, BCLAF1,
GPR65, TBC1D9B, ABI1, ERN2, PIGT, ALS2CL, GTF3C4, JHY, RIPOR2, PACSIN1, KLB, SLA2, KCNH8, ZHX2, CALHM4, RIOK2, NINJ2, PEDS1, VN1R2, ATP10B, CRISPLD2, CIAO2A, MX2, OLFM3, POR,
PXDN, LITAF, RAB6A, KIF1B, MDN1, QKI, KIR3DL1, FCER1G, IPO8, EBF4, ASCC2, CBLN2, ITPRID1, CHI3L2, GPR176, SFTPB, SLC17A1, MRPL47, WRNIP1, MRPL4, UGT2A1, SYT11, KCNJ16, ECHDC3, PSTPIP2,
P2RY1, LIPA, NOS1, EPHA6, CUTC, CCDC170, MB, ZGPAT, C1orf87, ZC3H12C, LOC283299, LOC286114, ZFP41, QSER1, SRD5A1, PMP2, GLRX, METTL21A, SIRT1, GFRA1, LINC00310, CD38, PKP4, CCR6, SLC20A1,
PLXDC2, JAKMIP2, ZFYVE9, CDYL, MBNL2, OAS2, ERCC5, DIPK2A, NRP1, TSLP, LINC00536, RPS6KA4, EGF, PPM1A, NEURL1B, LINC00474, KDM5C, RCL1, ENTPD1, GPR180, VMP1, COL16A1, FSD1L, GLB1L3, HADH,
CEP162, IL1R1, ASNS, NEO1, CNEP1R1, PHYHIPL, PREX1, MRO, AIFM2, DCLK2, PXDC1, CPXM2, SMYD4, DNAI4, JAG1, FLJ46010, COL17A1, ATP2C1, IMPG2, CDSN, TIA1, AGBL2, BMP5, CPED1, NEK10,
PRDM1, AFF1, TNFRSF8, ZIK1, LOC100507616, MYOF, BBX, GNRHR, EHBP1, LOC388882, MET, SCNN1B, LOC643623, LINC00114, SMC3, FDCSP, MTG1, FGF1, ADAM29, CHD9, RIMBP2, CD163L1, WWTR1, RALGAPA1, SIX4,
CEP295, NID1, CFAP57, MIR99AHG, PADI3, LOC100506178, CYP2J2, EXOC4, RFX3, MTMR3, ULK3, CTPS2, ACTR3, DTNB, LINC01121, RAB27A, FBN1, LMOD1, LOC100506457, COMMD8, HGSNAT, DISC1, GARNL3, LGALSL, ADAMTS20,
PLEKHA5, UPF2, SMOX, WDR59, FAR2, SNN, FAM3D, DGKG, ZNF668, RASA3, RASGRP3, OR51E1, MTCL1, CCDC3, KCND2

Gene set: carbohydrate metabolism disease
An acquired metabolic disease that is characterized by abnormal carbohydrate metabolism. (Human Disease Ontology, DOID_0050013)
Link: http://jjwanglab.org/gwasdb/gwasdb2/gwasdb2/go_trait/DOID:0050013
